# Regulation of Mitophagy (GO:1901524)

Organism: Homo sapiens
Source: Enrichr library GO Biological Process 2026
Set type: genes annotated to a Gene Ontology biological process
Resource: http://www.geneontology.org/

Genes (33):
- AMBRA1 (autophagy and beclin 1 regulator 1)
- FBXL4 (F-box and leucine rich repeat protein 4)
- IRGM (immunity related GTPase M)
- EIF2AK1 (eukaryotic translation initiation factor 2 alpha kinase 1)
- CUL1 (cullin 1)
- CERS1 (ceramide synthase 1)
- VDAC1 (voltage dependent anion channel 1)
- USP30 (ubiquitin specific peptidase 30)
- TSC2 (TSC complex subunit 2)
- FBXO7 (F-box protein 7)
- FKBP8 (FKBP prolyl isomerase 8)
- UBE2A (ubiquitin conjugating enzyme E2 A)
- PRKN (parkin RBR E3 ubiquitin protein ligase)
- HTT (huntingtin)
- PPTC7 (protein phosphatase targeting COQ7)
- SLC25A5 (solute carrier family 25 member 5)
- SKP1 (S-phase kinase associated protein 1)
- DELE1 (DAP3 binding cell death enhancer 1)
- DNM1L (dynamin 1L)
- SLC25A4 (solute carrier family 25 member 4)
- USP36 (ubiquitin specific peptidase 36)
- CSNK2A2 (casein kinase 2 alpha 2)
- GSK3A (glycogen synthase kinase 3 alpha)
- FZD5 (frizzled class receptor 5)
- NOD2 (nucleotide binding oligomerization domain containing 2)
- SREBF2 (sterol regulatory element binding transcription factor 2)
- VPS13D (vacuolar protein sorting 13 homolog D)
- RBX1 (ring-box 1)
- FBXW7 (F-box and WD repeat domain containing 7)
- SREBF1 (sterol regulatory element binding transcription factor 1)
- PINK1 (PTEN induced kinase 1)
- PARL (presenilin associated rhomboid like)
- STUB1 (STIP1 homology and U-box containing protein 1)
